# ZNF347 (zinc finger protein 347)

Organism: Homo sapiens
Source: ChEA3 tissue library, heart
Content: genes co-expressed with the factor in samples of this tissue

Co-expressed genes (300):
ARFGEF3, FANCM, SPP2, CAMK4, C16orf54, TOGARAM1, POGLUT1, EPG5, MED12L, IQCC, APOH, JAKMIP1, TTC41P, FSIP2, ZNF123P, SCGB1D4, EXOC7P1, ADCYAP1, JAK3, TTLL5, CDH17, LYST, SLC35A5, ABCC4, MYCBPAP,
PCDH17, RP5-1063M23.3, WFDC11, BBOF1, SULT1A1, BAZ1A, FANCG, NTPCR, PPP4R3B, KIAA1328, RABGAP1, ZC3H14, ADAMTSL3, SLCO5A1, FAM107B, FOXK1, DNAJC10, ABHD5, CNOT2, CLASP2, STK40, MBNL1, SRGAP2, GOLGA2P7, SIK3,
IL13RA1, NEK9, GRWD1, ATAD5, HECTD4, FRK, SEC11A, RGS18, WNK2, NEDD4, ODC1, ARHGEF12, RAC1, TOM1L2, CLU, CFLAR, ATP5F1E, SOD2, HES7, IFIT1, HLA-B, WSB1, CACNA1A, BICC1, ADCY9,
MANF, ZBTB4, ZNF75A, RP11-72B4.2, RP11-403D15.1, RP11-351O1.3, RP11-731D1.3, ALDH7A1P2, RP1-134O19.3, RP11-179D22.1, TXNDC5, BEND7P1, RPL39P26, HLA-DQA1, EIF4E2P1, RBM20, RP11-95P9.1, OR52H1, OR56B1, MTND2P2, IGKV1OR9-2, RP11-271K11.6, EIF4A1P11, MRPS33P2, RP11-183E9.2,
RP11-272L13.2, NDUFB4P2, OR13C6P, RP3-348I23.3, RPL7L1P4, RP11-15J10.9, RP1-95L4.2, RP11-111F5.6, RP13-580B18.1, RP4-717I23.2, PIGFP2, AC011406.2, RP3-497J21.1, ATG12P2, RP11-99E15.3, RP11-477E3.2, RP11-14N4.1, RP11-337A23.5, MTRNR2L10, TIMM9P1, DDX3P2, CCNB2P1, COX6CP17, OR52B5P, AC104058.1,
RP11-117N2.2, GRAMD4P3, OR13C7, RPS29P22, MTND4LP9, WI2-89927D4.1, RP11-475E11.2, AC018463.4, SCAND3, MTATP6P22, RP11-95I19.1, OR9A1P, RP11-205A8.3, CTD-2183H9.7, RP11-449H3.1, GS1-259H13.7, COX6B1P3, RP11-304C16.3, RP11-1029M24.4, RP11-501M7.1, ZNF587P1, RP11-384B12.3, RP11-413E1.2, OR9A2, RP11-592H6.3,
RP11-118D22.3, RP11-439E19.6, RP11-2A1.1, RP11-1017G21.3, RP11-454P7.1, CTD-2193P3.1, RP11-470B22.1, AC007312.3, RP11-263C24.3, ZNF652P1, HSPE1P13, RP11-8L18.3, RPL9P30, LINC00328-2P, EIF1AXP2, RP11-1110J8.1, AC006028.11, RP11-640N20.5, DGAT2L6, CTD-2206G10.2, IGKV1OR2-1, PDHA1P1, CCNB1IP1P1, PRELID3BP8, RP11-403E24.1,
MTND1P3, RBPMS, RP11-719K4.7, AC128677.3, RP11-27M5.1, RPSAP51, NME1P1, ECM1P2, OR52U1P, TMEM212, KCTD9P1, RP11-477G18.2, RP11-473O4.1, AC084290.2, ATP5MC2P3, GS1-165B14.2, NUDT19P4, RP11-380I10.2, RP11-39E3.5, RP11-507D14.4, RP11-17G11.1, NDUFB5P2, AC007327.6, KB-1433G4.1, RP11-430H12.2,
BTF3P12, RP11-893G17.4, RP11-20L24.1, USF1P1, OR52P1, FABP7P1, RP11-241F15.9, MRPS10P2, RP11-459O16.7, RP11-137L10.5, RPL35AP23, RP11-673D15.7, RP11-212F11.1, INGX, RP11-611O2.6, RP11-172C16.5, SUMO2P16, PPIAP10, ARF1P2, YWHAQP6, RP11-549L6.2, AC002429.4, MTND6P32, SPACA5B, OR52B2,
RP11-674I16.2, RP11-665C16.1, NDUFB4P1, TAS2R40, RP11-841C19.1, ZNF483, ATP5PBP7, COX6CP14, RP11-666F17.2, MTND3P6, AC007679.4, AC024060.1, AC009977.1, RP11-639F1.3, AC068724.1, IFIT6P, SAR1AP3, AC243945.1, AC104389.31, RP11-432B6.1, RP11-267N12.2, SFR1P1, RP11-417B4.3, HMGB3P21, ATP5MC3,
RHOT1P3, CTB-56J15.1, HDAC1P1, NDUFA3P2, RPL23AP36, RPS3P1, RP5-892G5.2, CIAO2AP1, H3P38, YRDCP2, RPL12P20, RP11-144O23.22, SDCBPP1, AC016909.2, RP11-169K17.2, RP11-531F16.3, AC003989.3, CYCSP29, CTD-2542C24.9, HMGN1P28, RP11-445P17.6, CTB-152G17.5, SUMO2P14, RP11-592P9.3, RP11-760D2.12,
ZNF716, AC005730.2, PRELID3BP7, RPL31P20, RP1-261D10.1, RP11-428I12.1, RP11-424M22.1, RP11-392O18.2, RP11-31H5.1, RP11-91K8.2, FABP9, ELOA3DP, MTND4P7, SNRPEP9, RP11-115M14.1, OR51B6, RP11-46I1.2, RP11-39E3.4, RP11-59H1.1, RP11-487E1.2, SDHCP3, AP004290.1, CA5A, OR2AM1P, CCNL1
